Organism: Homo sapiens
Source: Enrichr library Jensen COMPARTMENTS
Set type: proteins located in a subcellular compartment
Resource: http://compartments.jensenlab.org/

Genes (49):
ACTR2, ANLN, ARL14, ARPC1A, ARPC2, ARPC3, BUB1B, CARMIL1, CD247, COBL, CSK, CTTN, DNM2, DNMBP, EPN2, FLNA, FMN1, FMNL1, GOLGA2, ING3, JMY, KIF2A, LMNA, LYN, MARCKS,
PCNT, PTS, RAB6A, RHOA, RRAS, SIRT3, SIRT4, SIRT5, SIRT6, SIRT7, SKA1, SLC25A16, SPAG1, STAC3, SYNE3, TACC3, TGOLN2, TMOD4, TUB, VAV1, WAS, WASF2, WHAMM, ZYX

Set: Actin cap
